Organism: Homo sapiens
Source: Enrichr library Rummagene transcription factors
Set type: gene sets mined from supplementary tables of open-access papers
Resource: https://rummagene.com/

Genes (74):
- NEFM (neurofilament medium chain)
- KIFC2 (kinesin family member C2)
- DNAJB4 (DnaJ heat shock protein family (Hsp40) member B4)
- KLHL26 (kelch like family member 26)
- FBXO5 (F-box protein 5)
- ADM2 (adrenomedullin 2)
- GPR82 (G protein-coupled receptor 82)
- ENDOV (endonuclease V)
- ATP7A (ATPase copper transporting alpha)
- BAG4 (BAG cochaperone 4)
- ZIC5 (Zic family zinc finger 5)
- RTP1 (receptor transporter protein 1)
- RRP12 (ribosomal RNA processing 12 homolog)
- TEAD1 (TEA domain transcription factor 1)
- PIP5K1A (phosphatidylinositol-4-phosphate 5-kinase type 1 alpha)
- SIGLEC10 (sialic acid binding Ig like lectin 10)
- TBC1D4 (TBC1 domain family member 4)
- WASF3 (WASP family member 3)
- TENT4A (terminal nucleotidyltransferase 4A)
- CUL3 (cullin 3)
- DBR1 (debranching RNA lariats 1)
- RFWD3 (ring finger and WD repeat domain 3)
- ACE (angiotensin I converting enzyme)
- OS9 (OS9 endoplasmic reticulum lectin)
- RAF1 (Raf-1 proto-oncogene, serine/threonine kinase)
- SERPINB13 (serpin family B member 13)
- WFDC9 (WAP four-disulfide core domain 9)
- ZNF574 (zinc finger protein 574)
- VPS4B (vacuolar protein sorting 4 homolog B)
- IMP3 (IMP U3 small nucleolar ribonucleoprotein 3)
- TECPR2 (tectonin beta-propeller repeat containing 2)
- SIX3 (SIX homeobox 3)
- DNHD1 (dynein heavy chain domain 1)
- TMEM43 (transmembrane protein 43)
- CCDC91 (coiled-coil domain containing 91)
- FLVCR1 (FLVCR choline and heme transporter 1)
- CCDC85B (coiled-coil domain containing 85B)
- HTR1A (5-hydroxytryptamine receptor 1A)
- CCN1 (cellular communication network factor 1)
- PTP4A3 (protein tyrosine phosphatase 4A3)
- WARS2 (tryptophanyl tRNA synthetase 2, mitochondrial)
- PRR3 (proline rich 3)
- SCN10A (sodium voltage-gated channel alpha subunit 10)
- SIGLEC11 (sialic acid binding Ig like lectin 11)
- SKA1 (spindle and kinetochore associated complex subunit 1)
- NRARP (NOTCH regulated ankyrin repeat protein)
- RAB28 (RAB28, member RAS oncogene family)
- CTR9 (CTR9 component of Paf1/RNA polymerase II complex)
- PRKAR2B (protein kinase cAMP-dependent type II regulatory subunit beta)
- ATR (ATR checkpoint kinase)
- ZNF112 (zinc finger protein 112)
- B4GALT5 (beta-1,4-galactosyltransferase 5)
- MEX3B (mex-3 RNA binding family member B)
- ZNF334 (zinc finger protein 334)
- VXN (vexin)
- ZNF326 (zinc finger protein 326)
- RFX2 (regulatory factor X2)
- STXBP6 (syntaxin binding protein 6)
- UGDH (UDP-glucose 6-dehydrogenase)
- UBR1 (ubiquitin protein ligase E3 component n-recognin 1)
- MCPH1 (microcephalin 1)
- NEUROD1 (neuronal differentiation 1)
- MLH1 (mutL homolog 1)
- MYG1 (MYG1 exonuclease)
- CDC34 (cell division cycle 34, ubiquitin conjugating enzyme)
- ZNF518B (zinc finger protein 518B)
- SMG6 (SMG6 nonsense mediated mRNA decay factor)
- ARHGEF10 (Rho guanine nucleotide exchange factor 10)
- CTDP1 (CTD phosphatase 1)
- SLC2A2 (solute carrier family 2 member 2)
- SIGLEC16 (sialic acid binding Ig like lectin 16 (gene/pseudogene))
- ANKRD27 (ankyrin repeat domain 27)
- RTN4RL1 (reticulon 4 receptor like 1)
- MACROD2 (mono-ADP ribosylhydrolase 2)

Gene set: PMC4521181-oncsis201520x8.pdf-61-FOXE1 FOXE1
Study: PMC4521181
